Transcription factor: DR1 (down-regulator of transcription 1)
Species: Homo sapiens
Database: ChEA3 tissue library, hematopoietic
Content: genes co-expressed with the factor in samples of this tissue

Co-expressed genes (300):
RP11-401E14.3 ANTXRLP1 SHOC2 RP11-568J23.7 FBXW4P1 HNRNPCP1 MDM2 CFAP58 NECAP1P2 TAF13P2 RPL12P9 UEVLD POU2AF3 UBE2Q2P8 ZNF497 RP11-475I24.1 NUP58 CTRL STK38 ANTXRL EIF4E RP11-464I4.1 TCFL5 CTB-164L20.1 NFS1
PTBP2 CSGALNACT1 RP11-141C7.5 ZNF117 A1BG ZNF280D AC006427.2 GRAMD2A RP11-106D4.3 IFIT5 DUXAP8 GON4L USP9YP14 DEUP1 CMTM8 RP11-35N6.6 CTA-246H3.8 SAA2 ZNF621 RP11-446P9.1 VPS16 RP11-351I24.3 LILRA2 MAPK6 DHODH
FNIP1 ABCB5 TSPAN14 PDXDC2P BIRC2 CHD1 LDC1P SEC24C PLCH1 FAM216B CAPZA1 RPGRIP1 RP11-257K9.8 TMC7 PIGR SLC25A34 ZKSCAN3 SESTD1 RP11-1109M24.7 AC007253.1 GNG10 ZSCAN18 AL356585.1 AL356585.2 NUDT19P3
RP11-583F2.1 TCF23 MPPED2 STMND1 RP4-725G10.4 AP5M1 AL021546.6 PCDHA9 SPDYE7P NIPA2P5 FUNDC2 CALCB C9orf72 PCDHA5 KCNJ13 NIM1K MS4A18 HCRTR1 VIRMA HLA-DOA COPB1 FAM78B RP1-145M24.1 RP11-728D14.6 ADAMTS7P4
ZSCAN16 FBXL5 SH2D4B OTUD7A LYPD8 PRELID3A FANCD2OS ARHGEF4 RPL15P3 TMEM210 ANKRD62 FOXI3 MLPH RP11-483E23.2 TBL1XR1 GPALPP1 MOGAT3 AC006262.11 PCDHGA1 GOLIM4 USP7 MDM4 SHE AC092798.2 FRMPD1
RP11-611O2.3 TOR1AIP2 DCLRE1C TRIM26 RPL21P122 WTAP CPT1C CCT6A3P AC009963.3 RP11-166O4.4 NANOGP1 NDE1P2 RNF222 ARL8B OR13I1P CCDC192 CACNB1 ST8SIA3 RAB42 CHST6 RP1-179N16.3 IQANK1 FAIM CCR4 RP11-382D8.5
NPHP3 SYNPO2L C2CD4A FAM117B SIGLEC11 PLA2G4C MKRN9P TMEM130 LRRC37A3 SYP MAEL SAMD5 ADAM29 GGNBP1 FER1L4 RP11-532L16.1 RP11-23E10.4 SAMD8 CYP7B1 HSD17B7 SLC30A2 RP11-157L3.11 PPP1R21 GBP6 CDIN1
CLDN4 RAB11FIP1P1 BNIP3P28 RP11-1012A1.4 CA6 FBXO36 GAGE12B PPP6R3 PLGLB2 RP11-193H5.7 RP11-15G8.1 PCDHA10 MIR9-1HG FBXW10 POM121L7P PAFAH1B2 RP11-321E2.8 MTHFD2P1 RPSAP36 BTF3P12 RP11-460E7.8 PLXNA3 MISO1 FUT2 CX3CL1
TPTE2P2 BCAS4 ADRB3 ARFIP1 C3orf70 RP11-325O24.1 RGPD4 TNIP3 RGS17 PTK6 VSIG1 GPR3 ADNP MTFR1L OSBPL2 ADAMTSL2 ACOT2 TLCD2 SCNM1 GTF2IRD1 GGT6 SHC1P2 DRAXIN PPP3CA CFAP74
SSTR2 FFAR2 PCDHB13 CYP1A2 RP11-45J1.1 NUP133 CTD-2063L20.1 NRXN3 SLC17A4 MOBP HSPE1P10 POLR1G REL LRRC40 STAC2 ZNF154 PRAMEF19 HMGB1P39 DGCR5 FOXP2 LONRF2 RP11-280O24.3 MS4A10 HMGB1P41 ZIK1P1
HNRNPH1 RP11-995C19.2 RP11-44D5.1 RP11-798G7.4 TTYH1 PSEN1 CBX5 SCIN LL0XNC01-16G2.1 C2orf92 RP11-267D19.2 APOC1P1 CWC27 FTLP6 AL365202.1 RMND5B SLC28A2 ZNF839P1 PSMG4 EEF1A1P6 ZNF483 ABCC6 ZNF969P RP11-404P21.8 YWHAQP5
C1orf56 GYG2P1 TRPM4 NPC1L1 FRMPD3 RORB LRRC8E LLNLF-187D8.1 PSMB4 PRR27 ST8SIA1 TMEM184A ZNF283 SFT2D3 LASP1NB PGAM1P5 RP11-358L22.2 PCDHGB8P PGA3 CTRC FHIT ANAPC13 CHST5 DLGAP1 RO60
